microRNA set: MIR828
Organism: Arabidopsis thaliana
Source: miEAA, miRBase Family precursor

microRNAs (1):
ath-MIR828
